# DB

Organism: Homo sapiens
Source: Enrichr library DepMap CRISPR GeneDependency CellLines 2023
Set type: genes whose CRISPR knockout reduces the fitness of a cancer cell line
Resource: https://depmap.org/

Genes (407):
AHCYL1, PSPC1, HYI, MYO18A, WARS2, DNAJC3, COX6B1, MAP3K12, MED15, XAGE3, OR7G2, SMIM3, CPAMD8, BARD1, SSBP3, THAP5, ZNRD2, RSRC2, MEF2B, CCDC71L, ZMYND8, ATP5MC1, TMEM167A, MGAT4A, KCNK12,
UBE4B, MRPS28, GPRIN2, SIGLEC11, MZF1, MRPL50, ZNF486, SLC16A1, TUSC2, TCF12, EED, CCND3, UBE2S, CEP131, CACYBP, EFR3A, OAS3, IPPK, GATAD2A, ZNF322, SLC25A38, WDR83OS, DYRK1A, SMARCA4, OR8I2,
RHOA, TRIM46, MBNL1, RPUSD4, JMJD6, TADA1, PCNX3, KMT2A, VCF2, OR9G1, PPIH, DMXL1, COX4I1, BTRC, ASNS, TIMM8A, MRPS15, BTAF1, SSX5, EGLN1, TTC7A, PTTG1, CASC3, POM121, C1QTNF4,
IGSF3, ASNSD1, GTSE1, ZNF253, FBXO28, IL9R, MT1X, MBTPS2, MUS81, LTB4R, FAM168A, COX8A, SLC25A5, LYSMD1, CARM1, NSMCE2, CTAGE9, OR8A1, ARL6IP6, CNOT7, IRF8, WIPF2, IL12RB2, DICER1, ATP1B3,
RSPH9, WASHC2C, ZNF714, SLC6A6, TRIM9, NASP, ENDOG, NUTM2A, TBC1D28, AQP10, EIF5AL1, PTPN20, CARNS1, H3C1, UXS1, H4C7, PHF12, RCOR2, ZNF273, NDUFB8, DNAJB12, VPS26A, RAB10, GOLGA6B, TOX4,
YWHAG, HNRNPF, ASCC3, ZNF506, SLIRP, BRI3, ITSN2, ZFC3H1, MTMR6, SRM, PEX1, ZNF100, YJEFN3, LARP4, JTB, CHKA, FDFT1, CNIH4, CORO6, PYM1, PSG8, CS, H1-2, SINHCAF, RFK,
CACNB3, CDK13, PHIP, SDHB, CLEC18B, BMAL1, CDC20B, MIEN1, ZNF728, LRRC37A2, MZT2A, COX6C, PRM2, METTL17, CMIP, POU2AF1, TAFAZZIN, PLEKHM1, PDZD4, EBF1, SMS, VOPP1, PARS2, MRPL16, FPGS,
WDTC1, TRIM47, POLQ, RCOR1, NCOA4, STEAP2, YPEL3, ATP23, PRAMEF18, CLTCL1, COIL, CITED2, BANK1, SLF2, FAF2, ERCC6L2, KDR, WASHC3, FKBP1A, DERL2, MED24, TOX, VTI1B, STT3B, ZRANB2,
TCTN2, MAPK14, CYC1, NFKBIA, H2AC25, PAQR6, CDK6, INHBE, PCDHGC3, ARID2, CBFB, NMNAT1, IDH3A, SLC46A2, ARHGAP11A, LSM12, LLPH, NDUFA6, UBE2J2, LPO, FAM229A, ZCCHC4, OR2T2, KRTAP10-9, ALDOC,
KIAA1143, CTXN1, PRPF39, RRAGA, DIPK1A, UBE2V1, FAM50A, MAP2K2, OR4C46, TNN, ZNF143, E2F1, SPIC, SCYL1, LAMTOR4, MIOS, GCLM, SH3GL1, ZNF284, CDK2AP2, OR4D9, MRPS7, TADA2B, CERS2, GLTP,
CNIH2, HEXIM1, COX10, BCL6, ELOF1, GSTP1, MED19, SMCHD1, P2RY6, TMX1, CD2BP2, ZNF638, ANTXRL, SLC7A1, H3C4, EZH2, CYFIP1, SUZ12, TADA2A, SUPT20H, SVBP, SLC12A4, TRNAU1AP, TSC2, MEN1,
ACSL4, XKR7, METTL23, ZNF91, ATMIN, ZNF98, AP3B1, SLC38A1, MARCHF5, PPIAL4G, SHC3, PC, TAF6L, ZFP69, KRT33A, TAF13, AGPAT1, ANKRD52, NUTM2F, TLCD1, ZC3H13, CLCC1, GMNN, VPS54, MED13,
VPS4A, MED23, TOR1AIP2, GNS, FAM185A, CSK, SMG8, OR4K1, ZMIZ1, KRTAP9-6, THRAP3, UMPS, TAF5L, PPP6C, KMT5B, FBLIM1, CBX1, B4GALT3, ARPP19, DUXA, HIF1AN, BCL2, FAIM, GLS, CNOT2,
COX5B, OR4N2, HDHD5, POLR1D, GOLGA6L6, DNAJA1, KRTAP10-1, ARHGAP1, CSH2, ARHGEF5, DEFB129, SLC2A1, SLFNL1, KRAS, FNIP1, NUP58, RB1CC1, ZBTB7A, ENSA, MTF1, PIK3R1, MIX23, OR7D4, UBE2H, CCDC43,
FLVCR1, COQ2, SLC4A7, PDCD6, OR8K5, ISYNA1, SEPHS2, ODF1, SDHAF1, LEO1, SLC4A5, CIRSR, FKBP7, DUSP19, PTP4A2, IL18, NISCH, YPEL1, COA5, RRAGC, EP300, CLK2, TADA3, WDR26, ARHGEF2,
MT2A, UQCC3, DNAJB11, C17orf58, OGA, DROSHA, COXFA4, OR6C6, ADSS2, HNRNPA1, ARF1, AKAP8L, AGAP9, GART, SLC31A1, MEAF6, CCNT1, MT1G, KPNA2, CPLANE2, CEPT1, OR5AU1, CIMIP2A, KIF22, NPEPPS,
PAPPA, SPI1, APOBEC3B, KLHL27, KRTAP4-3, MICOS10, ZBED11
